Organism: Mus musculus
Source: CellMarker 2.0
Tissue: Lung
Condition: normal

Marker genes (3):
- Aldh1a1 (aldehyde dehydrogenase family 1, subfamily A1): experiment (PMID 30793158)
- Sox2 (SRY (sex determining region Y)-box 2): experiment (PMID 30793158)
- Nanog (Nanog homeobox): experiment (PMID 30793158)

Cell type: Stem cell, Lung
Cell Ontology: CL:0000034
Papers: Tegavivint and the β-Catenin/ALDH Axis in Chemotherapy-Resistant and Metastatic Osteosarcoma. Journal of the National Cancer Institute 2019 (PMID 30793158)
